Cell type: Monocyte, Adipose tissue
Species: Homo sapiens
Database: CellMarker 2.0
Cell Ontology: CL:0000576
Papers: Spatial mapping reveals human adipocyte subpopulations with distinct sensitivities to insulin. Cell metabolism 2021 (PMID 34380013)
Tissue: Adipose tissue
Condition: normal

Marker genes (2):
- S100A9 (S100 calcium binding protein A9): experiment (PMID 34380013)
- S100A8 (S100 calcium binding protein A8): experiment (PMID 34380013)
